# regulation of renin secretion into blood stream (GO:1900133)

Organism: Mus musculus
Source: miEAA, GO Annotations indirect mature

microRNAs (10):
mmu-miR-144-3p, mmu-miR-16-1-3p, mmu-miR-466f-3p, mmu-miR-466q, mmu-miR-467f, mmu-miR-503-3p, mmu-miR-669c-3p, mmu-miR-672-3p, mmu-miR-7212-3p, mmu-miR-8118
